neoplasm of the rectum
Homo sapiens, Harmonizome dataset HPO Gene-Disease Associations

Link: http://compbio.charite.de/hpoweb/showterm?id=HP:0100743
Set type: phenotype
Association: gene-phenotype associations by mapping disease genes to disease phenotypes
Measurement: association by data aggregation

Genes (19):
KRAS PIK3CA MLH1 MSH6 LRRFIP2 BMPR1A EPCAM MLH3 SDHC SDHA TGFBR2 PDGFRA PMS2 KIT PMS1 MSH2 SDHB GREM1 STK11
